# QL-X-138

Organism: Homo sapiens
Source: DSigDB
Evidence: kinase inhibitor profiling, LINCS panel

Targets (44):
- BLK (BLK proto-oncogene, Src family tyrosine kinase): 2.4% of control activity at 10uM
- BMPR1B (bone morphogenetic protein receptor type 1B): 12.0% of control activity at 10uM
- BMX (BMX non-receptor tyrosine kinase): 4.6% of control activity at 10uM
- BTK (Bruton tyrosine kinase): 0.2% of control activity at 10uM
- CDK7 (cyclin dependent kinase 7): 3.8% of control activity at 10uM
- CDKL5 (cyclin dependent kinase like 5): 3.3% of control activity at 10uM
- CLK1 (CDC like kinase 1): 0.4% of control activity at 10uM
- CLK2 (CDC like kinase 2): 1.6% of control activity at 10uM
- CLK4 (CDC like kinase 4): 3.0% of control activity at 10uM
- CSNK2A1 (casein kinase 2 alpha 1): 4.6% of control activity at 10uM
- CSNK2A2 (casein kinase 2 alpha 2): 1.2% of control activity at 10uM
- DYRK1A (dual specificity tyrosine phosphorylation regulated kinase 1A): 0.1% of control activity at 10uM
- DYRK1B (dual specificity tyrosine phosphorylation regulated kinase 1B): 1.8% of control activity at 10uM
- DYRK2 (dual specificity tyrosine phosphorylation regulated kinase 2): 0.6% of control activity at 10uM
- EGFR (epidermal growth factor receptor): 1.4% of control activity at 10uM
- FLT3 (fms related receptor tyrosine kinase 3): 2.4% of control activity at 10uM; 1.2% of control activity at 10uM; 14.0% of control activity at 10uM; 12.0% of control activity at 10uM
- GSK3A (glycogen synthase kinase 3 alpha): 13.0% of control activity at 10uM
- IRAK3 (interleukin 1 receptor associated kinase 3): 0.7% of control activity at 10uM
- JAK3 (Janus kinase 3): 0.0% of control activity at 10uM
- KIT (KIT proto-oncogene, receptor tyrosine kinase): 5.8% of control activity at 10uM; 14.0% of control activity at 10uM
- LRRK2 (leucine rich repeat kinase 2): 6.4% of control activity at 10uM
- MAP2K3 (mitogen-activated protein kinase kinase 3): 8.6% of control activity at 10uM
- MAP2K4 (mitogen-activated protein kinase kinase 4): 14.0% of control activity at 10uM
- MAP2K5 (mitogen-activated protein kinase kinase 5): 0.3% of control activity at 10uM
- MAP2K7 (mitogen-activated protein kinase kinase 7): 14.0% of control activity at 10uM
- MAP3K19 (mitogen-activated protein kinase kinase kinase 19): 1.2% of control activity at 10uM
- MAP3K20 (mitogen-activated protein kinase kinase kinase 20): 6.9% of control activity at 10uM
- MAP3K7 (mitogen-activated protein kinase kinase kinase 7): 0.4% of control activity at 10uM
- MAP4K2 (mitogen-activated protein kinase kinase kinase kinase 2): 9.4% of control activity at 10uM
- MAPK10 (mitogen-activated protein kinase 10): 1.8% of control activity at 10uM
- MAPK8 (mitogen-activated protein kinase 8): 1.9% of control activity at 10uM
- MAPK9 (mitogen-activated protein kinase 9): 9.6% of control activity at 10uM
- MKNK2 (MAPK interacting serine/threonine kinase 2): 0.2% of control activity at 10uM
- MTOR (mechanistic target of rapamycin kinase): 0.0% of control activity at 10uM
- NUAK1 (NUAK family kinase 1): 11.0% of control activity at 10uM
- PDGFRB (platelet derived growth factor receptor beta): 5.6% of control activity at 10uM
- PI4KB (phosphatidylinositol 4-kinase beta): 2.3% of control activity at 10uM
- PIK3C2G (phosphatidylinositol-4-phosphate 3-kinase catalytic subunit type 2 gamma): 5.9% of control activity at 10uM
- PIK3CA (phosphatidylinositol-4,5-bisphosphate 3-kinase catalytic subunit alpha): 4.6% of control activity at 10uM; 13.0% of control activity at 10uM; 0.5% of control activity at 10uM; 15.0% of control activity at 10uM
- PIK3CG (phosphatidylinositol-4,5-bisphosphate 3-kinase catalytic subunit gamma): 4.2% of control activity at 10uM
- PIP4K2C (phosphatidylinositol-5-phosphate 4-kinase type 2 gamma): 2.7% of control activity at 10uM
- RIOK2 (RIO kinase 2): 12.0% of control activity at 10uM
- TEC (tec protein tyrosine kinase): 6.0% of control activity at 10uM
- TXK (TXK tyrosine kinase): 7.0% of control activity at 10uM
